Transcription factor: EGR3 (early growth response 3) (part 1 of 8)
Species: Homo sapiens
Database: UniBind robust binding sites
Method: ChIP-seq peaks with a well-placed motif match, within 1000 bases of a transcription start site; from most of the collection's experiments

Genes with a site, most supported first (21491):
MTCO3P12, MTATP8P1, MTATP6P1, LINC01409, ENSG00000291215, ENSG00000225880, LINC01128, ENSG00000230021, ENSG00000288531, FAM41C, ENSG00000272438, AL645608.2, SAMD11, KLHL17, PLEKHN1, ISG15, HES4, AL645608.1, RNF223, C1orf159, LINC01342, MIR429, AL390719.2, TNFRSF18, TNFRSF4,
SDF4, B3GALT6, UBE2J2, SCNN1D, MIR6726, ACAP3, AL139287.1, INTS11, CPTP, TAS1R3, MIR6808, DVL1, MXRA8, CCNL2, MRPL20-AS1, MRPL20, ATAD3B, ATAD3A, SSU72, SSU72-AS1, MIB2, AL691432.2, CDK11B, FO704657.1, SLC35E2B,
CDK11A, ENSG00000227775, ENSG00000268575, ENSG00000215790, NADK, GNB1, GNB1-DT, TMEM52, CFAP74, GABRD, PRKCZ, FAAP20, AL590822.1, SKI, LOC124903824, MORN1, RER1, PEX10, AL139246.1, AL139246.4, PANK4, TNFRSF14, ENSG00000238164, ENSG00000225931, PRXL2B,
MMEL1, TTC34, AL589702.1, ACTRT2, PRDM16-DT, PRDM16, ENSG00000287828, ARHGEF16, MEGF6, AL513320.1, WRAP73, TP73, ENSG00000227589, ENSG00000276189, GFOD3P, SMIM1, AL365330.1, LRRC47, CEP104, DFFB, C1orf174, LINC01134, AL805961.1, AL365255.1, MIR4689,
KCNAB2, NPHP4, CHD5, RNF207, ENSG00000226944, ICMT, ICMT-DT, GPR153, ACOT7, AL031848.2, HES2, ESPN, MIR4252, TNFRSF25, PLEKHG5, ZBTB48, KLHL21, PHF13, THAP3, DNAJC11, CAMTA1, ENSG00000237436, CAMTA1-AS3, ENSG00000237728, ENSG00000225126,
VAMP3, PER3, ENSG00000270330, PARK7, ERRFI1, ENSG00000238290, ENSG00000232848, SLC45A1, RERE, ENO1, ENO1-AS1, SLC2A7, GPR157, MIR34A, MIR34AHG, LNCTAM34A, H6PD, SPSB1, BX323043.1, LINC02606, AL928921.1, SLC25A33, TMEM201, PIK3CD, PIK3CD-AS2,
CLSTN1, CTNNBIP1, LZIC, NMNAT1, AL357140.2, TMEM274P, RBP7, UBE4B, KIF1B, PGD, CENPS, CENPS-CORT, AL139424.1, DFFA, RN7SL614P, AL139423.2, CASZ1, TARDBP, MASP2, SRM, MTOR, UBIAD1, ENSG00000238199, AL031291.1, MTCYBP45,
AL031731.1, FBXO2, FBXO44, FBXO6, MAD2L2, DRAXIN, AGTRAP, C1orf167, MTHFR, CLCN6, NPPA, RNU5E-1, RNU5E-4P, AL021155.5, KIAA2013, PLOD1, MFN2, AL096840.2, MIIP, MIR6729, TNFRSF8, RPL23AP89, MIR4632, VPS13D, SNORA59A,
LINC02766, LRRC38, LOC107984918, PDPN, PRDM2, KAZN, KAZN-AS1, TMEM51, TMEM51-AS1, FHAD1, EFHD2, LOC124903852, CASP9, DDI2, AL121992.2, PLEKHM2, TMEM82, UQCRHL, SPEN, SPEN-AS1, ZBTB17, TBC1D3P6, ENSG00000275503, AL355994.3, HSPB7,
CLCNKB, FAM131C, ENSG00000227959, ARHGEF19-AS1, ARHGEF19, ENSG00000291077, AL109627.1, CPLANE2, FBXO42, SZRD1, NECAP2, CROCCP3, RNU1-1, AL137802.2, RNU1-6P, LINC01783, NBPF1, CROCCP2, ENSG00000186301, LINC03126, RNU1-5P, RNU1-2, BX284668.6, ENSG00000290122, CROCC,
ENSG00000286898, MFAP2, AL049569.1, ATP13A2, ENSG00000288636, SDHB, AL590644.1, RCC2, ENSG00000290096, ARHGEF10L, ENSG00000236648, ACTL8, AL357509.1, LINC01654, ENSG00000280222, KLHDC7A, PAX7, ALDH4A1, UBR4, EMC1-AS1, MRTO4, EMC1, SLC66A1, AKR7A2, CAPZB,
MICOS10, ENSG00000158747, MICOS10-DT, ENSG00000270136, HTR6, TMCO4, OTUD3, PLA2G2F, LOC124903871, CAMK2N1, ENSG00000289402, FAM43B, CDA, PINK1, MIR6084, DDOST, KIF17, SH2D5, AL663074.1, HP1BP3, RNU7-200P, EIF4G3, AL031005.2, ECE1, NBPF3,
ALPL, ENSG00000289715, LINC02596, RAP1GAP, USP48, ENSG00000283234, RN7SL386P, LINC00339, LINC01635, ENSG00000289694, CDC42, ENSG00000285752, WNT4, ENSG00000285873, MIR4418, ENSG00000279625, ZBTB40, EPHA8, MIR6127, C1QB, EPHB2, LACTBL1, KDM1A, TEX46, LUZP1,
ENSG00000289014, HTR1D, ENSG00000215381, HNRNPR, ZNF436, ZNF436-AS1, ASAP3, ID3, RPL11, ELOA, ELOA-AS1, PITHD1, LYPLA2, GALE, HMGCL, FUCA1, CNR2, PNRC2, SRSF10, MYOM3, IFNLR1, GRHL3, STPG1, NIPAL3, RCAN3,
NCMAP, ENSG00000264443, RPL26P8, SRRM1, AL445648.1, CLIC4, MIR6731, ENSG00000229162, RUNX3, AL445471.2, MIR4425, SYF2, AL031432.4, RSRP1, AL031432.3, TMEM50A, ENSG00000259984, RHCE, MACO1, LDLRAP1, MAN1C1, SELENON, MTFR1L, AL020996.1, AUNIP,
AL033528.2, PAQR7, ENSG00000229786, STMN1, MIR3917, SLC30A2, AL391650.2, PDIK1L, FAM110D, ZNF593OS, CNKSR1, CATSPER4, ENSG00000278572, CEP85, SH3BGRL3, UBXN11, CD52, CRYBG2, LIN28A, DHDDS, HMGN2, RPS6KA1, MIR1976, ENSG00000289452, ARID1A,
PIGV, ZDHHC18, SFN, ENSG00000289554, GPN2, GPATCH3, NUDC, KDF1, TRNP1, SLC9A1, ENSG00000225990, WDTC1, ENSG00000224311, TMEM222, MAP3K6, GPR3, WASF2, FGR, ENSG00000233975, IFI6, CHMP1AP1, FAM76A, AL020997.5, STX12, AL020997.2,
PPP1R8, ENSG00000286433, THEMIS2, RPA2, XKR8, AL512288.1, EYA3, DNAJC8, ATP5IF1, ENSG00000290123, ENSG00000270605, AL353622.2, SESN2, MED18, PHACTR4, SNORA73B, RCC1, ENSG00000279443, TRNAU1AP, SNHG12, SNORA16A, TAF12, ENSG00000229388, AL360012.1, RNU11,
GMEB1, YTHDF2, ENSG00000289291, OPRD1, EPB41, TMEM200B, SRSF4, MECR, PTPRU, AL645944.2, LINC01648, MATN1-AS1, AL137857.1, AL137027.1, LINC01778, RN7SKP91, SDC3, RN7SL371P, PUM1, NKAIN1, SNRNP40, ZCCHC17, AL451070.1, FABP3, SERINC2,
LDC1P, ENSG00000284543, TINAGL1, PEF1, ENSG00000235790, AC114488.3, COL16A1, ADGRB2, AL354919.2, SPOCD1, AL354919.1, PTP4A2, LOC128031832, KHDRBS1, TMEM39B, AL445248.1, AL049795.2, TXLNA, IQCC, ENSG00000224066, EIF3I, TMEM234, ENSG00000290045, Y_RNA, HDAC1,
MARCKSL1, BSDC1, ENSG00000229259, ENSG00000254553, ZBTB8B, ZBTB8A, RBBP4, TSLIG1, SYNC, AC114489.1, NHSL3, S100PBP, YARS1, FNDC5, HPCA, TMEM54, RNF19B, ENSG00000278966, AK2, AZIN2, ENSG00000278997, ENSG00000279179, TRIM62, AL662907.3, ZNF362,
PHC2, ENSG00000233246, ZSCAN20, CSMD2, GJB4, GJA4, SMIM12, DLGAP3, TMEM35B, ENSG00000284773, ZMYM6, ZMYM1, ENSG00000271741, SFPQ, ZMYM4, NCDN, KIAA0319L, TFAP2E, TFAP2E-AS1, PSMB2, C1orf216, CLSPN, AGO4, AGO1, AGO3,
AL139286.2, TEKT2, LOC100128093, ADPRS, COL8A2, TRAPPC3, MAP7D1, THRAP3, MNMIP1, STK40, LSM10, RNU4-27P, OSCP1, MRPS15, CSF3R, FTLP18, AL596257.1, GRIK3, AL353604.1, ZC3H12A, LITATS1, MIR6732, MEAF6, SNIP1, DNALI1,
ENSG00000237749, GNL2, AL513220.1, RSPO1, AIRIM, CDCA8, EPHA10, ENSG00000214141, MANEAL, YRDC, C1orf122, MTF1, ENSG00000230955, INPP5B, FHL3, POU3F1, MIR3659HG, MIR3659, AL390839.2, LINC01343, AL354702.2, RRAGC, RRAGC-DT, MYCBP, RHBDL2,
AKIRIN1, NDUFS5, MACF1, BMP8A, PPIEL, PABPC4, AL035404.2, HEYL, NT5C1A, HPCAL4, ENSG00000289711, PPIE, BMP8B, LOC101929536, LINC02811, TRIT1, MFSD2A, CAP1, RLF, TMCO2, ZMPSTE24, ENSG00000259943, COL9A2, SMAP2, ZFP69B,
ZFP69B-DT, ZFP69, EXO5, ENSG00000238287, ZNF684, RIMS3, NFYC, ENSG00000272145, MIR30E, KCNQ4, CTPS1, SLFNL1-AS1, SLFNL1, SCMH1, SCMH1-DT, AC093151.8, ENSG00000204060, HIVEP3, ENSG00000287587, GUCA2B, FOXJ3, RIMKLA, ZMYND12, PPCS, CCDC30,
PPIH, YBX1, CLDN19, P3H1, C1orf50, ENSG00000283580, TMEM269, ERMAP, SVBP, ZNF691, ZNF691-DT, ENSG00000233708, ENSG00000237090, ENSG00000288955, SLC2A1, SLC2A1-DT, CFAP144, EBNA1BP2, CFAP57, MIR6733, TMEM125, C1orf210, AL139289.3, CDC20, CDC20-DT,
MED8, SZT2, HYI, HYI-AS1, PTPRF, KDM4A, ENSG00000284989, ST3GAL3, ENSG00000236200, ARTN, IPO13, ENSG00000288573, B4GALT2, CCDC24, SLC6A9, LOC107984948, DMAP1, ERI3, RNF220, MIR5584, TMEM53, ARMH1, RNU5F-1, RNU5D-1, KIF2C,
RPS8, SNORD46, AL592166.1, SNORD55, PLK3, DYNLT4, BTBD19, ENSG00000290041, RNU5E-6P, PTCH2, UROD, HECTD3, ZSWIM5, LINC01144, TOE1, MUTYH, TESK2, ENSG00000288208, MMACHC, CCDC163, PRDX1, AKR1A1, NASP, ENSG00000289407, GPBP1L1,
KLHL27, MAST2, PIK3R3, POMGNT1, LURAP1, RAD54L, NSUN4, FAAH, ENSG00000291138, LINC01398, DMBX1, TMEM275, MKNK1, MOB3C, ATPAF1, EFCAB14, CYP4B1, CYP4A11, CYP4X1, CYP4A22, LINC00853, ENSG00000225506, ENSG00000290081, AL135960.1, TAL1,
STIL, CMPK1, ENSG00000225762, FOXE3, FOXD2, ENSG00000225028, TRABD2B, ENSG00000226133, ENSG00000279096, SPATA6, AL391844.1, BEND5, AGBL4, ELAVL4, DMRTA2, AL049637.2, CDKN2C, FAF1, ENSG00000290102, MIR6500, RNF11, TTC39A, ENSG00000232027, EPS15, EPS15-AS1,
OSBPL9, SLC25A6P3, AL050343.3, NRDC, RAB3B, KTI12, AL445685.1, ENSG00000285839, BTF3L4, ZFYVE9, RPL9P12, ENSG00000213735, ENSG00000237663, CC2D1B, AL513218.2, ORC1, PRPF38A, TUT4, COA7, ZYG11B, ZYG11A, ECHDC2, ENSG00000230953, SCP2, ENSG00000264834,
AL445183.1, CPT2, CZIB, CZIB-DT, MAGOH, MAGOH-DT, AL355483.1, ENSG00000226938, ENSG00000230138, GLIS1, NDC1, YIPF1, IFT25, LRRC42, HNRNPA3P12, LDLRAD1, TCEANC2, TMEM59, MIR4781, AL357673.2, MRPL37, CYB5R5, SSBP3, ACOT11, AL590093.1,
TTC4, PARS2, ENSG00000237453, TTC22, CIMAP2, DHCR24, ENSG00000233203, AC096536.2, BSND, PCSK9, USP24, ENSG00000260971, PLPP3, PRKAA2, C8B, OMA1, AL035411.3, TACSTD2, MYSM1, JUN, LOC101926907, ENSG00000290013, LINC02777, HSD52, FGGY,
HOOK1, CYP2J2, C1orf87, LINC01748, LOC101926964, NFIA-AS2, NFIA, NFIA-AS1, AC099791.3, AC099791.4, TM2D1, PATJ, ENSG00000271200, KANK4, USP1, DOCK7, DOCK7-DT, ATG4C, ENSG00000237163, LINC00466, FOXD3, FOXD3-AS1, ALG6, ENSG00000286429, ITGB3BP,
EFCAB7, ENSG00000276884, PGM1, ROR1, RPL19P3, ROR1-AS1, CACHD1, RAVER2, JAK1, LINC01359, AL357078.2, MIR101-1, MIR3671, ENSG00000288804, AK4, DNAJC6, ENSG00000290094, LEPR, LEPROT, PDE4B, SGIP1, ENSG00000248458, DNAI4, MIER1, ENSG00000289394,
SLC35D1, IL12RB2, SERBP1, GADD45A, GNG12, GNG12-AS1, LOC100133029, DIRAS3, ARL5AP3, WLS, DEPDC1, DEPDC1-AS1, LRRC7, SRSF11, AL353771.1, ANKRD13C, ANKRD13C-DT, CTH, ENSG00000233020, LINC01788, PTGER3, ZRANB2, ZRANB2-DT, NEGR1, AL513166.1,
LRRIQ3, FPGT, FPGT-TNNI3K, LRRC53, CRYZ, TYW3, LHX8, ENSG00000224493, ACADM, ENSG00000230863, MSH4, AC092813.2, ST6GALNAC3, ST6GALNAC5, PIGK, ENSG00000289212, AK5, ENSG00000233099, ZZZ3, USP33, MIGA1, RNA5SP21, NEXN, NEXN-AS1, FUBP1,
DNAJB4, AC103591.3, RNA5SP22, PTGFR, AL138799.2, ENSG00000233008, TTLL7, ENSG00000229486, PRKACB, ENSG00000271576, ENSG00000213540, SAMD13, ENSG00000249237, ENSG00000240520, RPF1, SPATA1, GNG5, CTBS, ENSG00000284882, ENSG00000289881, SSX2IP, LPAR3, MCOLN2, MCOLN3, DNAI3,
ENSG00000280099, SYDE2, C1orf52, BCL10, ENSG00000223653, DDAH1, AC092807.3, ZNHIT6, COL24A1, ODF2L, SH3GLB1, CLCA4-AS1, HS2ST1, SELENOF, AL121989.1, ENSG00000267561, LMO4, ENSG00000286758, PKN2, PKN2-AS1, GTF2B, KYAT3, RBMXL1, GBP3, AC099063.1,
GBP6, LRRC8B, AL596214.1, LRRC8C, LRRC8C-DT, ENSG00000271949, LRRC8D, ENSG00000272931, ZNF326, ENSG00000228175, BARHL2, ENSG00000225446, LINC02609, ZNF644, HFM1, CDC7, RN7SL653P, TGFBR3, BRDT, EPHX4, ENSG00000289483, BTBD8, RPAP2, GLMN, GFI1,
ENSG00000229992, EVI5, RPL5, DIPK1A, ENSG00000289544, MTF2, TMED5, CCDC18, DR1, ENSG00000223745, FNBP1L, ENSG00000224093, BCAR3, AL049796.1, GCLM, ARHGAP29, ARHGAP29-AS1, ABCD3, AC118469.2, F3, ENSG00000288736, SLC44A3, SLC44A3-AS1, CNN3, ENSG00000235501,
ALG14, TLCD4, TLCD4-RWDD3, RWDD3, RWDD3-DT, PTBP2, DPYD, MIR137HG, MIR137, MIR2682, AC104453.1, SNX7, ENSG00000280040, PLPPR5, PLPPR5-AS1, PLPPR4, PALMD, AGL, SLC35A3, AC118553.1, ENSG00000283761, TRMT13, SASS6, DBT, ENSG00000230287,
CDC14A, AC104457.2, GPR88, AC099670.3, EXTL2, SLC30A7, AC104506.1, DPH5, DPH5-DT, S1PR1, OLFM3, COL11A1, RNPC3, RNPC3-DT, PRMT6, NTNG1, VAV3, VAV3-AS1, ENSG00000226822, SLC25A24, AL359258.2, ENSG00000280186, EEIG2, PRPF38B, ENSG00000290126,
STXBP3, GPSM2, CLCC1, WDR47, TAF13, TMEM167B, TMEM167B-DT, AL356488.2, SCARNA2, ELAPOR1, CFAP276, SARS1, CELSR2, PSRC1, MYBPHL, SORT1, PSMA5, SYPL2, ATXN7L2, CYB561D1, AMIGO1, GNAI3, ENSG00000290117, AL355310.1, MIR197,
AMPD2, GNAT2, GSTM2, GSTM3, EPS8L3, ENSG00000228420, AL450468.2, CSF1, AHCYL1, STRIP1, LOC105378895, AL160006.1, LINC01397, SLC6A17, SLC6A17-AS1, KCNC4, KCNC4-DT, RBM15, RBM15-AS1, SLC16A4, LAMTOR5, LAMTOR5-AS1, PROK1, ENSG00000283999, CYMP-AS1,
KCNA2, KCNA3, LRIF1, AL360270.3, CEPT1, DRAM2, CIMAP3, WDR77, ATP5PB, RAP1A, INKA2, LOC101928718, DDX20, KCND3, LINC01750, CTTNBP2NL, WNT2B, ST7L, CAPZA1, MRPL53P1, MOV10, RHOC, PPM1J, ENSG00000261595, TAFA3,
ENSG00000224167, SLC16A1, ENSG00000226419, LRIG2, LRIG2-DT, MAGI3, LOC100421402, RSBN1, AL137856.1, DCLRE1B, AP4B1, HIPK1, HIPK1-AS1, OLFML3, SYT6, AL121999.1, LOC100421116, TRIM33, DENND2C, NRAS, CSDE1, SIKE1, SYCP1, TSPAN2, NGF,
VANGL1, SLC22A15, MAB21L3, ATP1A1, ATP1A1-AS1, AL390066.2, CD58, IGSF3, ENSG00000231072, PTGFRN, AL157904.1, TTF2, CD101-AS1, TRIM45, VTCN1, MAN1A2, TENT5C, TENT5C-DT, WDR3, GDAP2, SPAG17, LOC105378930, WARS2, WARS2-AS1, AL359915.1,
LINC01780, HMGCS2, NOTCH2, SEC22B, ENSG00000223804, ENSG00000290569, NBPF8, ENSG00000275131, AC244453.2, SRGAP2C, RUMY2, LINC02798, EMBP1, AL592494.2, RNVU1-17, RNVU1-23, RNVU1-18, AC239800.2, ENSG00000290735, RNVU1-15, NBPF15, RNVU1-2A, LINC01145, ENSG00000281571, ENSG00000223612,
RNVU1-14, AC245014.3, NBPF20, AC239860.4, GPHRA, NBPF25P, PDZK1, CD160, POLR3C, RNF115, NUDT17, MIR6736, PIAS3, ANKRD35, ENSG00000244619, ITGA10, PEX11B, GNRHR2, LIX1L-AS1, RBM8A, ENSG00000280778, ENSG00000289565, LIX1L, AC243547.2, TXNIP,
HJV, NOTCH2NLA, LOC124904613, ENSG00000291242, NBPF12, RNVU1-8, PRKAB2, ENSG00000180867, AC242426.2, FMO5, CHD1L, BCL9, LOC128071544, ACP6, GJA5, GPHRB, NBPF11, RNVU1-22, ENSG00000228626, RNVU1-21, MIR5087, RNVU1-1, RNVU1-2, MIR6077, RNVU1-3,
ENSG00000274020, ENSG00000280649, ENSG00000285062, RNVU1-27, NOTCH2NLB, PDE4DIP, ENSG00000286185, NOTCH2NLC, AC242842.1, ENSG00000284964, LINC00869, ENSG00000206828, LOC124904411, H2AC20, H2BC21, BOLA1, H2AC21, SV2A, SF3B4, OTUD7B, VPS45, ENSG00000285184, PLEKHO1, ANP32E, CA14,
AC242988.1, APH1A, C1orf54, CIART, ENSG00000289041, PRPF3, RPRD2, TARS2, ECM1, FALEC, ADAMTSL4, MIR4257, ENSG00000203804, ENSG00000289457, RN7SL600P, MCL1, ENSA, LOC112268239, GOLPH3L, ARNT, CTXND2, SETDB1, CERS2, ANXA9, PRUNE1,
MINDY1, BNIPL, C1orf56, CDC42SE1, MLLT11, GABPB2, SEMA6C, ENSG00000289288, TIPE2, LYSMD1, ENSG00000163156, TMOD4, VPS72, PSMD4, ZNF687, ZNF687-AS1, PI4KB, AL391069.3, RFX5, RFX5-AS1, SELENBP1, PSMB4, POGZ, CGN, TUFT1,
AL365436.2, SNX27, AL391335.1, RIIAD1, CELF3, MRPL9, OAZ3, AL589765.4, TDRKH, TDRKH-AS1, THEM4, S100A10, S100A11, ENSG00000233792, LCE2A, LCE1E, LCE1C, LCE1B, LCE1A, PGLYRP3, PGLYRP4, S100A15A, S100A7A, S100A7P1, ENSG00000238279,
S100A6, S100A5, S100A3, S100A2, S100A16, S100A14, S100A1, S100A13, CHTOP, ENSG00000271853, AL162258.2, SNAPIN, ILF2, NPR1, INTS3, AL513523.3, SLC27A3, ENSG00000231827, GATAD2B, LOC101928059, DENND4B, ENSG00000289935, CRTC2, SLC39A1, AL358472.4,
JTB, JTB-DT, RAB13, ENSG00000285641, RPS27, TPM3, UBAP2L, LTAP1, HAX1, RNU6-239P, ATP8B2, IL6R, IL6R-AS1, UBE2Q1, CHRNB2, LOC107985206, AL592078.1, ADAR, ENSG00000287064, KCNN3, PMVK, AL451085.1, PBXIP1, PYGO2, ENSG00000271380,
SHC1, MIR4258, FLAD1, LENEP, ZBTB7B, ENSG00000289103, ADAM15, EFNA4, EFNA4-EFNA3, SLC50A1, DPM3, KRTCAP2, THBS3-AS1, MTX1, GBA1LP, GBA1, SCAMP3, CLK2, HCN3, FDPS, RUSC1, RUSC1-AS1, RNU6-1297P, ASH1L, MSTO1,
ASH1L-AS1, AL353807.2, DAP3, YY1AP1, ENSG00000203761, GON4L, SYT11, LOC124904686, RIT1, KHDC4, RXFP4, ARHGEF2, ARHGEF2-AS2, ARHGEF2-AS1, SSR2, LOC105371729, UBQLN4, LMNA, SEMA4A, LOC124900449, SLC25A44, PMF1, PMF1-BGLAP, BGLAP, TMEM79,
SMG5, TSACC, CCT3, MIR9-1HG, MEF2D, ENSG00000289593, IQGAP3, NAXE, HAPLN2, BCAN-AS2, NES, AL590666.3, CRABP2, METTL25B, ISG20L2, MRPL24, HDGF, PRCC, NTRK1, SH2D2A, MIR765, ARHGEF11, ETV3L, ETV3, LINC02772,
ENSG00000226520, LINC01704, CD1D, ENSG00000227295, CADM3, LOC101928264, DUSP23, SNHG28, LOC124904434, VSIG8, TAGLN2, IGSF9, ENSG00000273933, PIGM, AL121987.1, KCNJ10, IGSF8, ATP1A2, ATP1A4, CASQ1, PEA15, PEA15-AS1, DCAF8-DT, DCAF8, PEX19,
COPA, NCSTN, NHLH1, VANGL2, SLAMF1, CD244, F11R, TSTD1, ENSG00000270149, USF1, ENSG00000289121, ENSG00000228917, KLHDC9, PFDN2, NIT1, DEDD, USP21, AL590714.1, PPOX, ENSG00000290115, B4GALT3, ADAMTS4, NDUFS2, APOA2, TOMM40L,
NR1I3, PCP4L1, MPZ, SDHC, ENSG00000289141, AL592295.4, AL592295.5, AL831711.1, FCGR2A, ENSG00000273112, HSPA6, FCRLA, FCRLB, DUSP12, ATF6, ATF6-DT, OLFML2B, AL590408.1, NOS1AP, ENSG00000285636, ENSG00000254706, UAP1, ENSG00000259788, HSD17B7, CCDC190,
NUF2, RGS5, LOC127814295, PBX1, LRRC52, AL356441.1, MGST3, ALDH9A1, ENSG00000215838, UCK2, TMCO1, FAM78B, LOC112268276, POGK, TADA1, MAEL, ILDR2, STYXL2, POU2F1, CD247, AL359962.3, CREG1, MPZL1, MPC2, DCAF6,
GPR161, TIPRL, SFT2D2, AL031275.1, ATP1B1, BLZF1, NME7, CCDC181, SLC19A2, Z99572.1, F5, SELL, FIRRM, METTL18, SCYL3, KIFAP3, GORAB, GORAB-AS1, PRRX1, PRRC2C, VAMP4, LOC124900454, ENSG00000213060, DNM3, PIGC,
SUCO, FASLG, PRDX6, PRDX6-AS1, KLHL20, DARS2, CENPL, ZBTB37, GAS5, RC3H1, RC3H1-DT, RABGAP1L, RABGAP1L-DT, CACYBP, LOC105371622, MRPS14, KIAA0040, ENSG00000260990, ENSG00000235628, TNR, LINC02803, ENSG00000230777, COP1, ASTN1, BRINP2,
RASAL2, RASAL2-AS1, Metazoa_SRP, CLEC20A, C1orf220, RNA5SP69, RALGPS2, ENSG00000273062, ANGPTL1, FAM20B, TOR3A, ABL2, SOAT1, AXDND1, ENSG00000227141, FAM163A, ENSG00000229407, LINC02818, TOR1AIP1, AL353708.3, CEP350, AL353708.1, QSOX1, LHX4, ENSG00000230124,
XPR1, KIAA1614, KIAA1614-AS1, STX6, IER5, CACNA1E, AL355482.1, ENSG00000228918, GLUL, ENSG00000270443, RNASEL, RGS16, LINC01686, RGS8, NPL, DHX9, ENSG00000287808, LAMC1, LAMC2, AL354953.1, NMNAT2, SMG7, SMG7-AS1, ENSG00000289099, RGL1,
ARPC5, COLGALT2, C1orf21, C1orf21-DT, EDEM3, NIBAN1, RNF2, SWT1, TRMT1L, IVNS1ABP, HMCN1, TPR, ODR4, PTGS2, ENSG00000273129, PLA2G4A, BRINP3, BRINP3-DT, RGS2, RO60, UCHL5, GLRX2, CDC73, LOC105371672, KCNT2,
ASPM, ZBTB41, ENSG00000290127, DENND1B, C1orf53, LHX9, NEK7, NR5A2, LINC00862, ZNF281, LOC124900414, KIF14, DDX59, DDX59-AS1, CAMSAP2, INAVA, KIF21B, AL358473.1, CACNA1S, ASCL5, TMEM9, IGFN1, TNNT2, LOC124904582, PHLDA3,
NAV1, AC092800.1, MIR5191, MIR1231, IPO9, IPO9-AS1, SHISA4, LMOD1, TIMM17A, RNPEP, ARL8A, PTPN7, PTPRVP, LGR6, UBE2T, PPP1R12B, RNU6-89P, AC104463.1, SYT2, KDM5B, ENSG00000228288, AC098934.4, ACTG1P25, ENSG00000291234, RABIF,
KLHL12, ADIPOR1, CYB5R1, TMEM183A, PPFIA4, ADORA1, ENSG00000234775, ENSG00000224671, CHI3L1, LINC01353, ENSG00000288925, BTG2, BTG2-DT, PRELP, ATP2B4, ZC3H11A, ZBED6, SNRPE, LOC105371689, LINC00303, SOX13, AL592146.2, ETNK2, KISS1, GOLT1A,
PLEKHA6, ENSG00000226330, PPP1R15B, ENSG00000288934, PIK3C2B, MDM4, AL512306.3, ENSG00000240219, LRRN2, NFASC, AC096675.1, RBBP5, DSTYK, TMCC2, NUAK2, KLHDC8A, LEMD1-AS1, LEMD1, BLACAT1, CDK18, SLC60A1, ENSG00000236942, ELK4, SLC45A3, NUCKS1,
RAB29, AC119673.1, SLC41A1, ENSG00000286619, SLC26A9, RAB7B, ENSG00000285417, AVPR1B, AVPR1B-DT, RUMY1, SRGAP2, IKBKE, IKBKE-AS1, AC244034.2, RASSF5, EIF2D, DYRK3, DYRK3-AS1, IL10, IL19, IL24, PFKFB2, YOD1, CD55, CR2,
CR1, CR1L, CD46P1, CD46, ENSG00000203709, CD34, AL356275.1, PLXNA2, AL606753.2, LAMB3, G0S2, TRAF3IP3, C1orf74, IRF6, ENSG00000289700, UTP25, SYT14, SERTAD4, ENSG00000203706, HHAT, KCNH1, ENSG00000234233, RCOR3, TRAF5, LINC00467,
ENSG00000287033, SNX25P1, RD3, AC105275.1, SLC30A1, AL356310.1, NEK2, NEK2-DT, LPGAT1, LPGAT1-AS1, DTL, INTS7, LINC02608, PPP2R5A, PACC1, NENF, LOC105372906, AC092803.1, AC092803.4, ATF3, ENSG00000237980, BATF3, NSL1, TATDN3, FLVCR1,
FLVCR1-DT, ENSG00000282718, VASH2, ANGEL2, RPS6KC1, PROX1-AS1, PROX1, ENSG00000283518, SMYD2, PTPN14, CENPF, KCNK2, KCTD3, ESRRG, GPATCH2, SPATA17, RRP15, TGFB2, ENSG00000232480, LYPLAL1, LYPLAL1-DT, SLC30A10, EPRS1, IARS2, RAB3GAP2,
MARK1, C1orf115, MTARC2, MTARC1, ENSG00000286231, ENSG00000221571, LOC124900455, HLX, HLX-AS1, DUSP10, ENSG00000238042, LINC02257, HHIPL2, TAF1A, TAF1A-AS1, MIA3, AIDA, BROX, FAM177B, DISP1, TLR5, LOC124904522, SUSD4, CAPN2, TP53BP2,
ENSG00000288999, SEPTIN7P13, ENSG00000291068, AC138393.3, FBXO28, DEGS1, NVL, CNIH4, WDR26, CNIH3, CNIH3-AS2, ENSG00000225334, ENSG00000286719, DNAH14, LBR, ENAH, ENSG00000289602, AC099066.1, SRP9, LEFTY3P, EPHX1, AL591895.1, TMEM63A, PYCR2, ENSG00000255835,
AL117348.1, LEFTY2, SDE2, ENSG00000289341, H3-3A, ENSG00000272562, LINC01703, ACBD3, MIXL1, LIN9, ENSG00000275406, ENSG00000289348, PARP1, STUM, ITPKB, PSEN2, ENSG00000288674, COQ8A, AL451047.1, CDC42BPA, ENSG00000224834, ENSG00000227711, ZNF678, SNAP47, JMJD4,
ENSG00000230005, LOC105373289, WNT9A, WNT3A, ARF1, C1orf35, MRPL55, GUK1, IBA57, OBSCN-AS1, LOC124904535, TRIM11, AL139288.1, TRIM17, H2AC25, H2BC26, RNF187, ENSG00000279306, RNA5S6, RNA5S11, RNA5SP18, RHOU, LINC02815, RAB4A, RAB4A-AS1,
AL117350.1, CCSAP, RNU6-180P, RN7SKP276, ENSG00000230331, ACTA1, NUP133, ENSG00000223635, ABCB10, URB2, TAF5L, GALNT2, LOC124904542, ENSG00000224407, PGBD5, LOC124904544, COG2, C1orf198, ENSG00000223393, TTC13, ARV1, FAM89A, TRIM67, TRIM67-AS1, GNPAT,
FSAF1, SPRTN, EXOC8, EGLN1, TSNAX, TSNAX-DT, TSNAX-DISC1, ENSG00000287856, DISC1, AL353052.2, SIPA1L2, NTPCR, PCNX2, ENSG00000251508, MAP3K21, AL360006.1, KCNK1, SLC35F3, LOC124904553, RPS15P2, AL355472.2, COA6, COA6-AS1, TARBP1, ENSG00000289057,
IRF2BP2, ENSG00000228044, ENSG00000282097, LINC01132, TOMM20, SNORA14B, RBM34, ENSG00000289114, MIR4753, ARID4B, GGPS1, TBCE, ENSG00000230026, LOC124904559, B3GALNT2, MTCYBP14, GNG4, LYST-AS1, MIR1537, LYST, ENSG00000229291, NID1, GPR137B, ERO1B, LGALS8,
LGALS8-AS1, AL359921.2, HEATR1, ACTN2, MTR, AL359259.1, RYR2, CHRM3, CHRM3-AS2, ADH5P3, GREM2, RNU5F-8P, RGS7, LOC124904601, AL359764.2, FH, OPN3, CHML, AL133390.1, EXO1, ENSG00000288723, AL591686.1, PLD5, LOC100420879, SDCCAG8,
CEP170, AKT3, LINC02774, ZBTB18, ENSG00000289055, AL590483.4, ADSS2, CATSPERE, DESI2, COX20, BX323046.2, HNRNPU, BX323046.1, DRC8, ENSG00000272195, KIF26B, SMYD3, SCCPDH, AHCTF1, ZNF669, ENSG00000286747, ENSG00000227671, ENSG00000290683, ZNF496, TRIM58,
SH3BP5L, MIR3124, ZNF672, ZNF692, ZNF692-DT, PGBD2, ZMYND11, DIP2C, LARP4B, GTPBP4, AL359878.1, WDR37, IDI1, ADARB2, PFKP, PITRM1, AL356433.1, ENSG00000289994, LINC02669, AL450322.1, KLF6, ENSG00000288755, RNU6-163P, LINC00705, MANCR,
ENSG00000287023, UCN3, NET1, CALML3, ENSG00000205488, AL732437.1, LOC105376380, ENSG00000228685, ENSG00000242147, ASB13, TASOR2, GDI2, AL596094.1, FBH1, ANKRD16, IL15RA, RBM17, PFKFB3, LINC02649, PRKCQ, PRKCQ-AS1, LINC00707, ENSG00000285988, ENSG00000238266, LINC00706,
ENSG00000285845, LOC105376387, SFMBT2, ITIH5, KIN, ATP5F1C, TAF3, ENSG00000233990, GATA3, GATA3-AS1, ENSG00000289897, AL390835.1, LINC00710, CELF2, USP6NL, USP6NL-AS1, ECHDC3, PROSER2, PROSER2-AS1, ENSG00000289920, UPF2, DHTKD1, SEC61A2, CDC123, NUDT5,
AL512770.1, CAMK1D, ENSG00000289395, CCDC3, OPTN, ENSG00000289266, MCM10, UCMA, PHYH, SEPHS1, LOC105376419, BEND7, ENSG00000227175, PRPF18, ENSG00000234091, NUTF2P5, MIR4293, FAM107B, CDNF, HSPA14, MSANTD7, SUV39H2, ENSG00000272853, DCLRE1C, MEIG1,
ACBD7, RPP38, RPP38-DT, NMT2, FAM171A1, ITGA8, MINDY3, PTER, C1QL3, AL353576.1, RSU1, LOC105376435, TRDMT1, VIM, ST8SIA6, HACD1, STAM, STAM-DT, CACNB2, AL450384.1, NSUN6, ARL5B, PLXDC2, LOC124902388, NEBL,
ENSG00000231920, LINC02643, MIR1915HG, MIR1915, SKIDA1, AL358780.1, MLLT10, DNAJC1, ENSG00000279631, COMMD3, COMMD3-BMI1, BMI1, AL158211.3, LOC124902392, AL513128.3, PIP4K2A, ARMC3, MSRB2, ENSG00000286924, PTF1A, C10orf67, C10orf67-AS1, OTUD1, AL512603.2, KIAA1217,
AL356113.1, ARHGAP21, ENSG00000228667, PRTFDC1, AL512598.1, ENSG00000285859, ENKUR, THNSL1, LINC01516, GPR158, GPR158-AS1, MYO3A, LOC101929073, GAD2, ENSG00000290434, ENSG00000236894, PDSS1, SELENOOLP, ENSG00000279212, ABI1, ANKRD26, MASTL, YME1L1, ACBD5, AL160291.1,
RAB18, ODAD2, MPP7, WAC, ENSG00000254635, BAMBI, ENSG00000271220, SVIL-AS1, LOC105376473, RNU6-908P, SVIL, JCAD, MIR7162, ENSG00000241621, MAP3K8, ENSG00000289874, ZNF438, AL359546.1, ZEB1-AS1, LOC124906892, ENSG00000286694, ENSG00000289412, ARHGAP12, KIF5B, RPS4XP11,
EPC1, EPC1-AS1, ENSG00000233825, CCDC7, ENSG00000286409, ENSG00000228816, ITGB1, ITGB1-DT, ENSG00000233387, NRP1, AL353600.2, PARD3, ENSG00000213724, CUL2, CREM, AL392046.1, RNU7-77P, CCNY, ENSG00000271335, AL603824.1, ENSG00000288893, ZNF248, ENSG00000236514, ZNF25, ZNF25-DT,
ZNF33A, ZNF37A, ENSG00000283930, HSD17B7P2, ENSG00000290535, SEPTIN7P9, LOC441666, LINC00839, ZNF37BP, ZNF33B, LOC105378268, ENSG00000259869, BMS1, LINC02623, RET, CSGALNACT2, CSGALNACT2-DT, RASGEF1A, ENSG00000285712, FXYD4, HNRNPF, ZNF487, RNU7-193P, ZNF239, ZNF485,
CAP1P2, ZNF32, ENSG00000226808, ENSG00000237590, DEPP1, ZNF22-AS1, ZNF22, CEP164P1, AL358394.1, ENSG00000275312, ALOX5, MARCHF8, ZFAND4, WASHC2C, ENSG00000228702, ENSG00000290460, PARGP1, TIMM23, NCOA4, ENSG00000289636, GPRIN2, BMS1P1, GDF10, ZNF488, AL591684.1,
ENSG00000254929, ENSG00000226964, AC245041.2, MAPK8, ENSG00000279822, ARHGAP22, VSTM4, ERCC6, SLC18A3, C10orf53, OGDHL, TIMM23B-AGAP6, TIMM23B, PARG, FAM21EP, WASHC2A, WASHC2EP, ASAH2B, AL589794.2, PRKG1, CSTF2T, DKK1, PRKG1-AS1, ZWINT, LOC124902546,
CISD1, UBE2D1, TFAM, BICC1, PHYHIPL, FAM13C, SLC16A9, CCDC6, AL592430.2, ANK3, CDK1, RHOBTB1, LOC107984236, LINC00845, TMEM26, TMEM26-AS1, ENSG00000289834, ARID5B, RTKN2, ZNF365, ENSG00000285837, LOC283045, ADO, AC067751.1, EGR2,
NRBF2, JMJD1C, JMJD1C-AS1, REEP3, AC022387.2, ENSG00000228065, CTNNA3, AL133551.1, SIRT1, HERC4, ATOH7, HNRNPH3, PBLD, RUFY2, RPL26P29, DNA2, SLC25A16, TET1, CCAR1, STOX1, DDX50, DDX21, KIFBP, ENSG00000214875, VPS26A,
SUPV3L1, LOC101928994, HK1, TACR2, TSPAN15, NEUROG3, LOC101929021, FAM241B, COL13A1, AIFM2, TYSND1, SAR1A, PPA1, NPFFR1, LRRC20, EIF4EBP2, NODAL, PALD1, PRF1, ADAMTS14, SGPL1, ENSG00000289738, PCBD1, LINC02622, AC073176.2,
UNC5B-AS1, SLC29A3, CDH23, LOC105378355, C10orf105, VSIR, PSAP, ENSG00000289592, CHST3, ASCC1, ANAPC16, DDIT4, DDIT4-AS1, DNAJB12, AC091769.2, MICU1, MCU, PLA2G12B, P4HA1, NUDT13, ECD, FAM149B1, DNAJC9, DNAJC9-AS1, MRPS16,
ENSG00000227540, ANXA7, PPP3CB, PPP3CB-AS1, USP54, AC073389.1, RNA5SP320, BMS1P4-AGAP5, GLUD1P3, BMS1P4, ENSG00000290737, SEC24C, LOC124902453, POFUT4, ENSG00000279689, CHCHD1, ENSG00000288823, ZSWIM8, ZSWIM8-AS1, NDST2, ENSG00000272916, PLAU, VCL, ADK, AP3M1,
KAT6B, DUSP29, SAMD8, VDAC2, COMTD1, AC010997.3, ZNF503-AS1, ZNF503-AS2, ENSG00000272692, AC010997.5, ENSG00000279814, AL589863.2, ENSG00000225652, RNA5SP321, KCNMA1, DLG5, ENSG00000233871, POLR3A, RPS24, AL731555.1, LINC00856, AC010163.3, AC010163.1, AC012560.1, AL583852.1,
AL356753.1, ZMIZ1-AS1, PPIF, ZCCHC24, NUTM2B-AS1, NUTM2E, LOC642361, AL512662.2, SFTPD, ENSG00000235924, TMEM254, ENSG00000230091, PLAC9, ANXA11, LINC00857, DYDC2, DYDC1, PRXL2A, TSPAN14, NRG3, AL096706.1, AL390786.1, GHITM, CDHR1, LINC00858,
CCSER2, ENSG00000279910, ENSG00000278333, MIR346, GRID1, AL844892.2, WAPL, WAPL-DT, BMPR1A, AC067750.1, SNCG, SHLD2, GLUD1, AL157893.2, NUTM2A-AS1, LINC00863, MINPP1, MIR4678, ENSG00000286445, PAPSS2, AL138767.1, ATAD1, CFL1P1, PTEN, KLLN,
MLDHR, LOC105378415, ENSG00000235150, STAMBPL1, ACTA2-AS1, ACTA2, FAS, ENSG00000275693, LIPA, IFIT3, IFIT1, IFIT5, SLC16A12, PANK1, KIF20B, AL157400.3, HTR7, RPP30, PCGF5, HECTD2, TNKS2, TNKS2-DT, FGFBP3, FGFBP3-AS1, BTAF1
